nephronophthisis 12
Rattus norvegicus, Alliance of Genome Resources disease annotations

A nephronophthisis that has material basis in homozygous or compound heterozygous mutation in the TTC21B gene on chromosome 2q24.

Identifier: DOID:0111119
Synonyms: NPHP12
Parent terms: is a Joubert syndrome; is a nephronophthisis
Evidence codes: IEA electronic annotation

Associated genes (1):
- Ttc21b (tetratricopeptide repeat domain 21B): implicated via orthology, IEA based on TTC21B (Hsa)
